decreased circulating glycerol level
Mus musculus (genes given as human orthologs), Harmonizome dataset MPO Gene-Phenotype Associations

reduced blood level of trihydroxy sugar alcohols that are precursors for synthesis of triacylglycerols, and of phospholipids and cellular glucose in the liver and adipose tissue; fat catabolism results in the release of glycerol and fatty acids into the bloodstream to be used as an energy source (Mammalian Phenotype Ontology, MP_0003442)

Link: http://www.informatics.jax.org/searches/Phat.cgi?id=MP:0003442
Set type: phenotype
Association: gene-phenotype associations from phenotyping studies of knockout mice
Measurement: association by various assays depending on phenotype

Genes (18):
AQP7, THRB, CES1, MYSM1, SETMAR, LIPE, NR1D2, BSCL2, ATP8B2, MGLL, PEDS1, PARVB, NSUN2, P2RY13, DOP1B, CDH23, SLC25A4, EPB41L5
